Organism: Homo sapiens
Source: Harmonizome dataset ENCODE Transcription Factor Targets
Set type: transcription factor
Association: target gene-transcription factor associations by binding of transcription factor near transcription start site of gene
Measurement: transcription factor DNA-binding by ChIP-seq

Genes (1110):
MRPL49, UBE2I, WASHC5, ACTR3, ENY2, BAG5, SOCS4, TMX2, RAD51AP1, SNORD21, TMPRSS13, SKA3, RNASE10, HELQ, ISY1, PIH1D2, DOCK4, SNORD114-30, CTSC, DUS1L, NAA38, MIR4727, HYCC2, H4C5, NOSIP,
CD83, B2M, FBXO24, GTPBP8, ISY1-RAB43, KLLN, ZFYVE21, ZNF165, AASDH, CENPP, TYW3, SCLT1, DUS2, RPAIN, MAD2L1, VPS11, SNORD113-9, HEXA, ATG3, SP100, NDUFA9, PIGL, ATF6, CENPK, EMC7,
ROCK1P1, PMVK, NDUFC2-KCTD14, OR5A2, RBM22, AP3S1, SNORD28, POLR3E, TBC1D22A, ARHGEF40, HPS5, MANSC1, FBXL9P, SNORD49B, ALCAM, H3C2, THEM6, ARL14EP, MIR3190, TSEN15, NDUFAB1, ANKRD22, PIAS3, VMA12, EEF1D,
SF3B4, PIP4P1, QRICH1, MACC1, MRPL55, ANKHD1, GTF3C5, VANGL2, KIAA0586, HNRNPC, CRBN, IDH1, DNM2, CNTF, TSKU, GEMIN5, WDR53, TATDN3, SNORD114-1, MPDZ, NES, TMEM203, SMC4, ZFR, GMNN,
PLK1, INPP5D, MANF, SPRTN, PLPP6, EMC10, EIF1AD, DUSP12, ZFP1, CLEC2D, NFKBIZ, ANKRD1, CLEC1A, CLDND1, PSCA, H4C4, COMMD2, TRMT10C, DPF3, SNRPC, IKZF3, VPS37B, PNP, RPL17-C18orf32, DCAF11,
ATP5MF, MIR663A, MIR3191, SSU72, RHBDD3, COPE, BMF, PABPC1, MIS18A, AIRIM, ZFP36L1, FANCD2, SUB1, VAMP1, TLX3, RPLP0, PRPF6, HEATR5A, SLC25A25, TMEM9, ANKS1A, CMTR1, UPF3B, KLKP1, MYNN,
ATPAF2, TNKS, CELF3, MRPL18, JARID2, RILPL2, FGL2, TPI1P2, XRCC1, PROK2, NCOA3, ELL2, RAB5IF, NSUN6, PAN2, WDR36, FAHD1, MIR1538, EREG, CALM3, RRP15, ATRIP, PPID, H3C12, FAF1,
SIGLEC6, CDK5RAP1, TNFAIP8, BHLHE40, WAS, TUSC2, CIITA, RPF2, POLDIP2, RBBP5, DYNC1H1, FZD1, AIM2, TP53RK, NFYB, TSPYL4, RNU11, INTS5, LZIC, LRRK1, LRTOMT, SUPV3L1, RNF166, TTLL5, TFPT,
OR6C4, PIGT, ATG14, NRDC, TEKT1, CYRIA, WDR75, SLC35A5, SCGB1C1, DLG1, KLRC2, COPB1, ANAPC2, WFDC3, TNFRSF11B, DNAJC11, ASCC1, C6orf52, MPLKIP, FBXO15, CRYZ, PTPRCAP, RAB5B, VIRMA, SNRPB2,
CUL4A, MAPK1, TNMD, CHCHD4, H2BC8, CENPU, SMU1, TMED2, NCSTN, LOC100133315, SREK1IP1, ERG28, TMEM208, MOCS3, SNORD103C, ZDHHC6, MIR3687-1, TIMM9, TMEM39A, GTF2B, FAM117A, XRCC3, SEC13, MYB, C12orf57,
SLC18B1, GBE1, USPL1, SLC2A3, OR3A4P, HSP90AB1, ZNF821, ZMPSTE24, PPP4R2, ALDH9A1, PREX1, RB1, HSP90B1, CD48, BLK, SNORD26, ZNF341, DZANK1, MIR3652, SAC3D1, WDFY4, LGALS17A, SNORD113-1, ALG5, VPS50,
MAP3K5, TMEM126B, INTS4, TIGD5, BUD23, POLR3F, RBKS, PABPN1, STT3B, CWF19L1, LOC644656, MDM2, WDR24, MTMR9, ACTN3, NF2, EEF1A1, SLC25A42, TRAF3IP2-AS1, MIR105-1, TUT1, DDX28, SNHG29, FBXL18, SNORD25,
ILK, LY9, ABHD3, MYCBP, MIR4742, ZNF277, POLRMT, GPATCH2L, AARS1, TEC, FERRY3, OIP5, ICAM1, H2AC4, CHORDC1, COA8, CWC25, ANKRD13C-DT, RRM1, PCYT1A, LAMP1, MIR4255, ALDH1A1, ERAL1, TNFRSF1A,
TIMM29, NCOA7, ANKHD1-EIF4EBP3, SUPT7L, RNF19A, C1orf162, COLGALT2, BANF1, IFT46, MGME1, UTP18, ANKRD30BL, OGFOD2, NUSAP1, RANGRF, SRRD, DPY19L4, UBE3B, DPH5, IDH3B, ESF1, ERI2, RNF145, WDR76, IFT80,
OR52J3, STAT6, RAB11B, PDE4DIP, PRRG2, TRIP4, APTX, SCG2, TMEM242, DGAT2, DDIT3, PALM2AKAP2, SNX5, MRPL24, NBPF1, SART1, OR5D18, MRM3, SESN3, ALOX5, HCN1, THAP4, ARID2, GLOD4, YIPF2,
UQCC6, RHEX, MRPL46, ATP8A1, NSA2, MTRNR2L1, BRMS1, ANAPC1, MAP2K7, OAS2, IFT27, RLF, HSPE1, ZNF839, SNORD4A, PPTC7, TMCO4, LRRC40, TMEM223, PUS10, SULT1E1, PPM1E, MIR2467, EPRS1, NMB,
JRK, SAMD10, MRPL57, NGDN, MKS1, ARID5A, HACL1, ARF6, RUNX1, GJA1, CERKL, LOC100131655, SCYL3, PEX13, SRSF1, TCF3, NIF3L1, ARL13A, PSMB6, MDM4, ZMAT2, CALM2, BORCS8-MEF2B, ALKBH3, TRIM69,
C1D, RAB14, ACO1, TOMM7, RPS6KB2, JPX, RNF113A, HSPE1-MOB4, PYM1, MALAT1, TAF11, NKAPD1, ACOT11, NSL1, SH3YL1, BLOC1S1-RDH5, PGBD4, DBF4B, GAN, PIGO, RNGTT, AARD, NUDT9, MCOLN2, SNORD54,
OR5K2, ALS2, MIR4273, NDUFA1, SNORD114-6, CDC6, SS18L1, NCOR1, SNORA50C, NCOA4, RPS4X, USP30, VPS33A, TRIM23, ZNF490, MFSD11, STAT1, GUCD1, H2AC20, LSP1, DEFB126, DXO, BTD, EXOSC2, WDR74,
SNORA21, MTFP1, LSG1, QTMAN, CIDECP1, AFTPH, H3C4, NUP107, UQCRC2, BEST4, COPS3, RAP2C, LOC440700, BLOC1S1, PIGB, SEPTIN8, STARD3, KDM4A, SYNGR2, RPL22, F13B, PSMG3, CNR1, ZNF322, MIR1912,
MIR636, SEC22B, OR12D2, DHX8, SNORA6, DENR, TRMT61B, NDOR1, NT5C2, MRFAP1L1, USP39, BPNT2, E2F4, LRRC70, COQ4, SCIMP, TSPAN12, LOC100288181, ZFYVE26, COPS8, RPL30, RNF146, ARID3A, RPS7, DPM1,
CD40, FOXRED1, NR6A1, DKK4, MRPL15, MAN2C1, USP9X, BRF2, GCSAM, EXOSC8, SNORD49A, TAGAP, EIF2B1, FAU, MTG2, ZNF740, TIMM21, HBS1L, NDUFB3, NDUFC2, USP16, OSBP, THSD1P1, EIF3F, SCARNA13,
RPS9, SPSB3, ATG7, BDH2, UROD, SNORD104, TBCK, CLMN, COA6, MTBP, ECT2, TSN, LOC340357, HEMK1, LINC01621, MIR1277, PDE4A, CPEB4, TRUB2, GATC, KCTD10, SLAMF1, SNORD58B, TAS2R60, SPMIP3,
KLRC4-KLRK1, UBALD2, H2AC21, UGT1A6, TAS2R14, C3orf18, B4GALT5, CCDC97, H2BC21, PCDHA4, NCAPH, COMMD1, MARK1, KLHDC4, CLCN7, SSBP1, USP42, DHRS1, PCTP, UMPS, MRTO4, LAT2, CCNT1, LOC646214, EFCAB7,
CBLL1, NOL10, TOM1L2, DHDDS, RFK, SLC7A6OS, ITGB2, MAPKAPK5-AS1, MIR1343, FSBP, NMNAT1, U2SURP, BORCS8, WDR83OS, CDCA8, RBM28, GET3, NOC4L, MYOT, MBTD1, LOC653486, SNORD4B, ABCB4, H2BC5, RPS14,
COPS7B, MIR4513, BET1, SLC33A2, SEC24A, DNTTIP1, TARS2, TMEM131, KPNB1, SNORD27, GET1, USP48, VPS72, HEMK2, DHX33, ZC3H3, SUGCT, KIRREL1, PPIL3, IMMT, SHARPIN, CCDC59, NEURL2, ACP1, LONP1,
TOP3B, RPL23A, KLRB1, NVL, ARL1, EMC1, ANAPC5, EMC3, SNHG1, ABT1, ABHD6, DDX55, SCARNA27, MIR1288, UBQLN1, LOC100630923, THAP8, KLRC4, TNFRSF17, WDR43, IL10RA, IL21R, WNK1, GFM2, METTL25,
PIGK, SPACA9, CSAD, METTL15, GID4, WDHD1, TANK, MIR1264, CAPZA1, DNAJC2, SFSWAP, IGHMBP2, MIR638, NACC1, DHRS13, DNAJC8, MRPL28, RNF4, ZNF770, CC2D2B, OR11H4, SERPINB10, LOC100506083, ZNF594, KHDRBS1,
C1orf185, CHEK1, ATP6V1D, CYB5D1, WTAP, TMEM63C, DDX41, SNORA74B, H2AC8, PLGRKT, OXSR1, H2BC6, DNAJC9-AS1, ABCB9, HMGCS1, SNX15, ST18, TOM1, C4orf51, GNPTG, SERTAD2, MTRF1, DRC3, GMFG, MRPS14,
TSR3, DDX19A, TTC41P, ACAP3, DERL2, EFTUD2, DLG2, KAT6A, INTS13, NOL8, RBM42, PRPF31, RBM23, PRMT7, RPTOR, TBC1D19, ANAPC15, RFX1, CWC27, DDX51, NSMCE2, SLC39A13, EXOC8, MIR4797, ZBED3,
TCERG1, H3C8, NUMA1, LOC100507250, VWA5A, EIF2D, ORC2, COX16, LOC100289561, RAD52, PLAC8, KMT2E, ATG12, SNHG10, OR2J2, FBXL21P, MKRN2, LSM6, SMG8, NDUFV1, FANK1, PUSL1, PRR14L, FAM47E-STBD1, TMEM237,
TCN1, HTR2B, NFX1, ADAM18, MAGOHB, DNAJC9, PRKRIP1, ANKRD13C, XPO4, NBN, TMX2-CTNND1, SF3B5, BNIP1, ATG4B, GBP7, TRIR, FAM53B, FGF2, PPP2R5A, AGL, MIR3682, ST7L, CCDC106, NDUFA2, SENP1,
LOC81691, PUM1, RPIA, NPLOC4, CTNNA1, PWP1, NARS1, SYP, MVK, TRAPPC13, NUP155, CPLX3, PDHB, KRT36, MRPL21, AQR, TIGIT, EEF2, TNRC6C, STAT3, WDR62, UBR1, LOXL3, PFDN1, SLC3A2,
POP4, ZFAND2A, BABAM2, HSPD1, LCP1, NUP88, SMARCD3, TMEM128, RPGR, HEXA-AS1, ZNF830, SLAMF7, APOLD1, ACO2, TAX1BP3, APOD, BATF, MIS12, RFXANK, DNAAF19, MED6, MIR4434, SLC38A2, NAGPA, ARRDC3,
RPS15A, DDX49, RPL17, ZFP30, H3-3B, SRCAP, GTF2H3, EGLN1, DCP2, MAF1, SNORD58A, SNORD42B, MRPS18C, SRGN, MIR4693, INTS12, CD53, PBK, ASIC5, AP1AR, LINC01630, SNORD42A, H4C8, CPSF1, GSTCD,
EVI5L, RPSA, TSFM, F2R, AQP9, MRPL13, NPM3, RPS20, DNAJC30, NFE2L1, TAAR8, MIR4677, EMC6, CCNL1, SP1, GPCPD1, SNORD29, HNMT, SHOC1, ETV6, RASGEF1B, TMEM43, RHBDD1, PFKM, RELA,
TMEM41A, MIR4646, SLC19A1, STX18, PPWD1, LDHB, TCP1, SRPRA, MRPS17, DUSP22, KHSRP, STX16-NPEPL1, UPF2, FGFR1OP2, MDC1, CANX, MIR4657, SSNA1, TARDBP, CATSPERD, OAZ3, ELOA, ARMC1, NDUFAF1, KLHL42,
DNAJC19, MIR614, MZB1, PPP3CB, MRPL9, TOR1AIP1, TRIAP1, TMEM17, RNF121, RBM27, PRKCD, TMEM156, ZKSCAN3, PAK1IP1, CXXC1, NUP214, ZNF687, DMTF1, SLC35B1, HENMT1, CDK12, NUP153, NHLRC3, NDUFAF5, H4C3,
GARIN5A, PSMB2, FKBP11, LOC407835, TRAPPC8, NUP42, DCAF7, P2RY13, NUDT18, C1GALT1C1, GPR82, SPNS1, SLC4A1AP, IPO4, NAIF1, TSHB, HNRNPA0, GINS1, CDKL3, OR14I1, AP3D1, MED19, RPL23, ZC3H15, OR10AG1,
SP2, MLLT10P1, BLNK, IK, CWF19L2, DUSP16, P4HB, UGGT1, DNAJA3, NOS1AP, MTIF2, PCID2, KBTBD4, SLC25A53, CSTF3, GATAD2A, ARFGAP2, TPRA1, PURB, GLRX5, CTSA, RBL2, RBL1, PSMC3IP, UBAP2,
FER, RRP8, LOC400958, TDG, KMT2A, EXOC3L1, EWSR1, ZNF76, RALGAPA1, TNPO3, PLEK, MIR21, SRSF10, OR2T1, H4C9, BTLA, NOP9, NFAT5, RTRAF, LOC100130950, NOBOX, LOC100130301, PRPSAP2, ITPRIPL1, TNFSF9,
OR51V1, GTF2H1, PIGV, MRPS11, PHF5A, OPA1, HPS4, IPO11, MIR766, LOC100289361, PROSER1, GPR180, MRPL3, MAPKAPK5, FBXO45, SRSF11, VTI1A, KISS1, CCDC196, NDUFS3, LINC00273, CCT6B, PUM3, RNU12, POT1,
FAM241A, SLC25A31, PPIL4, MTERF4, SNRPD3, HAGH, MIR3655, SNORA80E, REV3L, ADGRG5, MRPL44, ZNF408, SCGB3A2, CTU2, AMN1, TSLIG3B, ABCC10, DMAP1, MRPL39, ZNF143, ZNF791, C4orf33, EIF2S1, BANP, MMAB,
POLDIP3, STIP1, SLC9B2, RFTN1, AIMP1, DNTTIP2, SELENOH, MBNL1, CLPTM1L, DNAJC6, TMEM182, NDUFS7, ITGB3BP, SPMIP2, PTEN, OR4C16, PSMC6, TRMT1, SNORD114-31, NLK, ATP5MF-PTCD1, LIMA1, NEAT1, MIR3648-1, P2RY8,
TBL3, RNF168, DENND4A, DDX1, NUBP2, HSD17B6, STX16, ARHGAP1, LRCH4, DAPL1

Gene set: SUPT20H
suppressor of Ty 20 homolog (S. cerevisiae).  (NCBI Entrez Gene Database, 55578)
Link: http://www.ncbi.nlm.nih.gov/gene/55578
